# positive regulation of NF-kappaB transcription factor activity

Organism: Homo sapiens
Source: Harmonizome dataset GO Biological Process Annotations 2023
Set type: biological process
Association: gene-biological process associations from curated gene annotations
Measurement: association by literature curation

Any process that activates or increases the frequency, rate or extent of activity of the transcription factor NF-kappaB. (Gene Ontology, GO_0051092)

Genes (153):
ADAM8, AGER, AGT, AIM2, AKR1B1, ALK, ANKRD42, APP, ARHGEF2, BCL10, BTK, CAMK2A, CAPN3, CARD11, CARD14, CARD16, CARD9, CAV1, CD36, CD40, CD40LG, CFLAR, CHUK, CIB1, CLEC7A,
CLOCK, CLU, CRNN, CX3CL1, CX3CR1, DDRGK1, DHX33, DHX9, EDA, EDA2R, EIF2AK2, EP300, ERC1, FER, FLOT1, FLOT2, HSPA1A, HSPA1B, IKBKB, IKBKG, IL18, IL18R1, IL18RAP, IL1B, IL1RAP,
IL6, INS, IRAK1, IRAK2, IRAK3, LAMTOR5, LGALS9, LTF, MALT1, MAP3K13, MAP3K7, MID2, MTDH, MTPN, MYD88, NLRC4, NLRP3, NOD1, NOD2, NPM1, NTRK1, NTS, NTSR1, PIDD1, PLA2G1B,
PLCG2, PPIA, PRDX3, PRKCB, PRKCH, PRKCI, PRKCQ, PRKCZ, PRKD1, PRKD2, PSMA6, PYCARD, RAB7B, RBCK1, RELA, RFPL1, RFPL2, RFPL3, RFPL4A, RFPL4AL1, RHEBL1, RIPK1, RIPK2, RIPK3, RIPK4,
RNF25, RNF31, ROR1, RPS3, RPS6KA4, RPS6KA5, RTKN2, S100A12, S100A8, S100A9, SLCO3A1, SPHK1, STAT3, TERF2IP, TFRC, TICAM1, TICAM2, TIRAP, TLR2, TLR4, TLR6, TLR9, TNF, TNFRSF11A, TNFSF11,
TNFSF18, TRADD, TRAF1, TRAF2, TRAF5, TRAF6, TRIM13, TRIM14, TRIM15, TRIM21, TRIM22, TRIM25, TRIM32, TRIM34, TRIM37, TRIM38, TRIM5, TRIM52, TRIM58, TRIM6, TRIM62, TRIM68, TRIM8, UBE2N, UBE2V1,
USP14, WNT5A, ZBTB7A

Link: http://amigo.geneontology.org/amigo/term/GO_0051092
